LITHOCHOLIC ACID TTD 00009001
Homo sapiens, Enrichr library DSigDB

Set type: genes related to a drug: targets, kinase assay hits, perturbation signatures and literature links
Resource: http://tanlab.ucdenver.edu/DSigDB/DSigDBv1.0/

Genes (15):
ABCB1, CTDSP1, ERBB2, GPBAR1, HSPB1, KAT2A, MAPK1, NFE2L2, NLRP3, NR1H4, NR1I2, NR3C1, PLK1, SENP8, VDR
